hsa-let-7g
Homo sapiens, Harmonizome dataset TargetScan Predicted Nonconserved microRNA Targets

microRNA let-7g. microRNAs (miRNAs) are short (20-24 nt) non-coding RNAs that are involved in post-transcriptional regulation of gene expression in multicellular organisms by affecting both the stability and translation of mRNAs. miRNAs are transcribed by RNA polymerase II as part of capped and polyadenylated primary transcripts (pri-miRNAs) that can be either protein-coding or non-coding. The primary transcript is cleaved by the Drosha ribonuclease III enzyme to produce an approximately 70-nt stem-loop precursor miRNA (pre-miRNA), which is further cleaved by the cytoplasmic Dicer ribonuclease to generate the mature miRNA and antisense miRNA star (miRNA*) products. The mature miRNA is incorporated into a RNA-induced silencing complex (RISC), which recognizes target mRNAs through imperfect base pairing with the miRNA and most commonly results in translational inhibition or destabilization of the target mRNA. The RefSeq represents the predicted microRNA stem-loop. [provided by RefSeq, Sep 2009] (NCBI Entrez Gene Database, 406890)

Link: http://www.targetscan.org/cgi-bin/targetscan/vert_70/targetscan.cgi?mirg=hsa-let-7g
Set type: microRNA
Association: target gene-microRNA associations predicted using nonconserved miRNA seed sequences
Measurement: association by computational motif search

Genes (130):
- PRR23A (proline rich 23A)
- ZBP1 (Z-DNA binding protein 1)
- ESR2 (estrogen receptor 2)
- ARG2 (arginase 2)
- ZCCHC9 (zinc finger CCHC-type containing 9)
- VIRMA (vir like m6A methyltransferase associated)
- PARS2 (prolyl-tRNA synthetase 2, mitochondrial)
- SIGLEC14 (sialic acid binding Ig like lectin 14)
- CYP4F2 (cytochrome P450 family 4 subfamily F member 2)
- ATG10 (autophagy related 10)
- TNFSF10 (TNF superfamily member 10)
- ZNF215 (zinc finger protein 215)
- ABT1 (activator of basal transcription 1)
- ZNF343 (zinc finger protein 343)
- POLQ (DNA polymerase theta)
- PLPP5 (phospholipid phosphatase 5)
- ZNF10 (zinc finger protein 10)
- FMO4 (flavin containing dimethylaniline monoxygenase 4)
- ZNF792 (zinc finger protein 792)
- PUS7L (pseudouridine synthase 7 like)
- SIGLEC5 (sialic acid binding Ig like lectin 5)
- C18ORF21
- RBM19 (RNA binding motif protein 19)
- IL22RA1 (interleukin 22 receptor subunit alpha 1)
- ZNF763 (zinc finger protein 763)
- POM121L12 (POM121 transmembrane nucleoporin like 12)
- FAM20A (FAM20A golgi associated secretory pathway pseudokinase)
- RPL36A (ribosomal protein L36a)
- LHCGR (luteinizing hormone/choriogonadotropin receptor)
- STAG3 (STAG3 cohesin complex component)
- DOK3 (docking protein 3)
- ST7L (suppression of tumorigenicity 7 like)
- IFT80 (intraflagellar transport 80)
- SSX4 (SSX family member 4)
- PLA2G2F (phospholipase A2 group IIF)
- RMI2 (RecQ mediated genome instability 2)
- TSEN34 (tRNA splicing endonuclease subunit 34)
- SSX4B (SSX family member 4B)
- DDTL (D-dopachrome tautomerase like)
- BTN2A1 (butyrophilin subfamily 2 member A1)
- CRTAM (cytotoxic and regulatory T cell molecule)
- TMEM144 (transmembrane protein 144)
- SSX7 (SSX family member 7)
- SSX5 (SSX family member 5)
- SPRYD7 (SPRY domain containing 7)
- AMACR (alpha-methylacyl-CoA racemase)
- PARP16 (poly(ADP-ribose) polymerase family member 16)
- RGPD5 (RANBP2 like and GRIP domain containing 5)
- RGPD6 (RANBP2 like and GRIP domain containing 6)
- RGPD8 (RANBP2 like and GRIP domain containing 8)
- MUC4 (mucin 4, cell surface associated)
- MRM1 (mitochondrial rRNA methyltransferase 1)
- CTPS2 (CTP synthase 2)
- STARD4 (StAR related lipid transfer domain containing 4)
- SDR42E1 (short chain dehydrogenase/reductase family 42E, member 1)
- RFT1 (RFT1 glycolipid translocator homolog)
- VPS33A (VPS33A core subunit of CORVET and HOPS complexes)
- PKD1L2 (polycystin 1 like 2 (gene/pseudogene))
- SLC25A40 (solute carrier family 25 member 40)
- RPL34 (ribosomal protein L34)
- FNDC9 (fibronectin type III domain containing 9)
- DIP2A (DIP2 acetate--CoA ligase A)
- GPIHBP1 (glycosylphosphatidylinositol anchored high density lipoprotein binding protein 1)
- TRMT10A (tRNA methyltransferase 10A)
- ZNF587 (zinc finger protein 587)
- ROBO4 (roundabout guidance receptor 4)
- MMS22L (MMS22 like, DNA repair protein)
- AGXT2 (alanine--glyoxylate aminotransferase 2)
- CD80 (CD80 molecule)
- C3orf38 (chromosome 3 open reading frame 38)
- TEPSIN (TEPSIN adaptor related protein complex 4 accessory protein)
- XG (Xg glycoprotein (Xg blood group))
- PABIR3 (PABIR family member 3)
- FBXW4 (F-box and WD repeat domain containing 4)
- KIF27 (kinesin family member 27)
- ZNF268 (zinc finger protein 268)
- MC2R (melanocortin 2 receptor)
- H2BC18 (H2B clustered histone 18)
- KRT5 (keratin 5)
- TMEM167A (transmembrane protein 167A)
- ODF2L (outer dense fiber of sperm tails 2 like)
- DYNC2LI1 (dynein cytoplasmic 2 light intermediate chain 1)
- USB1 (U6 snRNA biogenesis phosphodiesterase 1)
- PRIM2 (DNA primase subunit 2)
- ABHD14B (abhydrolase domain containing 14B)
- ZC3HAV1 (zinc finger CCCH-type containing, antiviral 1)
- UGT3A1 (UDP glycosyltransferase family 3 member A1)
- AGBL1 (AGBL carboxypeptidase 1)
- NOTCH2NLA (notch 2 N-terminal like A)
- MAN2A2 (mannosidase alpha class 2A member 2)
- DARS2 (aspartyl-tRNA synthetase 2, mitochondrial)
- BLOC1S1 (biogenesis of lysosomal organelles complex 1 subunit 1)
- NUGGC (nuclear GTPase, germinal center associated)
- CCL16 (C-C motif chemokine ligand 16)
- STARD9 (StAR related lipid transfer domain containing 9)
- ZNF417 (zinc finger protein 417)
- TMEM132E-DT (TMEM132E divergent transcript)
- TEKT4P2 (tektin 4 pseudogene 2)
- NUDT15 (nudix hydrolase 15)
- RBM12B (RNA binding motif protein 12B)
- CASZ1 (castor zinc finger 1)
- CDIN1 (CDAN1 interacting nuclease 1)
- DAPK2 (death associated protein kinase 2)
- SMARCAD1 (SNF2 related chromatin remodeling ATPase with DExD box 1)
- ZNF577 (zinc finger protein 577)
- ACTMAP (actin maturation protease)
- H6PD (hexose-6-phosphate dehydrogenase/glucose 1-dehydrogenase)
- WDR73 (WD repeat domain 73)
- ANAPC13 (anaphase promoting complex subunit 13)
- FMO2 (flavin containing dimethylaniline monoxygenase 2)
- SUOX (sulfite oxidase)
- DTX3L (deltex E3 ubiquitin ligase 3L)
- TFEC (transcription factor EC)
- GOLGA6L9 (golgin A6 family like 9)
- CDKAL1 (CDKAL1 threonylcarbamoyladenosine tRNA methylthiotransferase)
- PDLIM7 (PDZ and LIM domain 7)
- HSD17B13 (hydroxysteroid 17-beta dehydrogenase 13)
- NAT14 (N-acetyltransferase 14 (putative))
- PUDP (pseudouridine 5'-phosphatase)
- SLC35A2 (solute carrier family 35 member A2)
- L3MBTL4 (L3MBTL histone methyl-lysine binding protein 4)
- EMB (embigin)
- AURKA (aurora kinase A)
- PLGLB1 (plasminogen like B1)
- CDH1 (cadherin 1)
- PLGLB2 (plasminogen like B2)
- HNRNPUL1 (heterogeneous nuclear ribonucleoprotein U like 1)
- PLCXD1 (phosphatidylinositol specific phospholipase C X domain containing 1)
- GPAT3 (glycerol-3-phosphate acyltransferase 3)
- DCN (decorin)
